PRDM16 (PR/SET domain 16)
Homo sapiens, ChEA3 tissue library, muscle

Content: genes co-expressed with the factor in samples of this tissue

Co-expressed genes (300):
KCNJ5 ADGRB2 GJA3 TBX10 PLCXD3 BMP7 IRX4 CYFIP2 CELSR1 SLC30A3 TLE6 OBSL1 MAN1C1 FGF18 KCNH2 ANKRD63 RIMKLA NKX2-5 CGNL1 MMP15 PFKP ERBB2 MYBPC3 MTUS2 MYZAP
SORCS3 FBXL7 MAT1A PRR36 KIF26B NAV1 DOC2GP CASKIN1 TNNT2 FAM131C TMC6 MARCHF11 VSTM2L NOD1 ST6GAL1 PRKCZ ARHGAP31 CRIP2 FZD1 FHOD3 CACNB2 AKAP8L EZR CAMSAP3 PPP1R13B
GATA4 PHACTR1 SEPTIN5 GRB7 COL11A2 EMILIN2 PCDHAC2 SAMD10 FAM222A EFNB3 HRH2 DMWD MNMIP1 FBH1 HEY2 SYT13 PTH1R BRINP2 TANC1 NAA40 ADCY6 GATA5 ISOC1 FBN2 FAM201B
RAB6B PAQR6 ATP1A1 TBX20 RP11-554D14.2 OGDHL BCAM GRID1 TRIM24 NISCH NRTN SREBF2 LBH SPHKAP TRPC3 CABIN1 PLEKHA7 DHRS13 CHMP4C TMEM200C GLP1R PDGFD NCKIPSD FGF12 SOX12
DIPK1B GABBR1 HK1 LAMB2 WDR6 KCNQ1 GCK CBX4 SYN1 RP11-357E16.1 PALM2AKAP2 PKP2 FRMD5 RBM20 KLHDC8B RYR2 JPH3 MIR1915HG HEPH LRATD2 SIPA1L2 KDM4B BEX4 EXTL3 MAN1A2P1
RP11-5P18.10 RADIL NREP PCDH20 SMIM10L2A CACFD1 LRFN1 MICAL3 SMAD6 SPSB4 DENND5B MYL9 SYNDIG1 CACNA1C DSP NLGN3 EHD4 MKRN1 RBPMS2 DDR1 NDRG4 ETV1 FXYD6 SLC27A6 KCNJ4
HCN4 IGSF3 RHOT2 HSPB7 C1orf226 DOT1L PDE6B TGIF2 MEIS2 HAND2 SIX5 DLG3 SLC4A3 ZSCAN1 LAMA5 CRACR2B EPHB3 CORIN NKX2-6 COQ8B BIK ADGRL1 GATA6 CERS4 RNF207
RASSF7 TSC22D4 JUP KNDC1 MYL4 ERICH5 TRMU ZSCAN18 SMIM10L2B KIFC2 NAP1L3 GOLGA2P7 TNNI3K B4GALNT3 PPP1R13L LRRC4B MYH6 RHPN1 MACROH2A1 FHL2 ISYNA1 ZC4H2 CYP21A1P MACROH2A2 ZMYM3
LLGL2 ZFPM1 CFC1 MAPK4 RIMS3 DNAJC6 RBPMS OR2H2 TMEM163 TSPAN9 SLCO3A1 PPP1R26 MAPKBP1 SALL2 NECTIN1 CREM GAL3ST3 EPHA8 CMTM4 STRN4 ODAM IRX1 HMGCLL1 RAPGEF4 SEPTIN12
SLC28A3 MAGEF1 AL034550.1 ANKZF1 MEF2A RCOR2 DOK4 FAAH2 MPP2 CADM4 KCNC3 CLCNKB COL18A1 PPP2R1A CIB2 NINL PDK1 RP11-578F21.10 MGAT5 CLGN MYCN TSPYL3 AMT SDK2 CCDC8
PCYT1B LPCAT4 KCNN1 RTN4RL1 CBX6 NUDT4 WEE1 SORCS1 GUCY1A1 VCAM1 MGAT3 SORBS2 GTPBP1 EPN3 SMIM1 ABCG4 ZNRF3 TEAD3 ZNF48 GRAMD4 TNRC18 CACHD1 EHD3 ARID1A UNCX
INHA SLC35D3 DNAJC5G CCDC85C ALPK2 IRF2BPL ATP11A EPOR APBB1 ADCY5 PYGB LSR GGA2 RP11-415I12.2 TGM2 RP11-1348G14.6 OSBP2 SAMTOR CCNJL CDC42BPG KLHL14 ZNF467 ABLIM1 ASTN1 POPDC2
